Pathway: hypertrophic cardiomyopathy pathway
Species: Rattus norvegicus
Database: Rat Genome Database Pathway Ontology annotations
Description: Hypertrophic cardiomyopathy, or HCM, is a disease of the myocardium (the muscle of the heart) in which a portion of the myocardium is thickened. Many physiological and pathological conditions as well as many pathways underlie the hypertrophic response.
Identifier: PW:0000296
Synonyms: HCM pathway
Parent terms: is a cardiomyopathy pathway
Evidence codes: IEA electronic annotation; ISS sequence or structural similarity

Genes annotated directly (1):
- Itgb1 (integrin subunit beta 1): IEA from KEGG; ISS PMID:9633916

Genes annotated directly: IEA from KEGG (78):
Ace, Actb, Actc1, Actg1, Atp2a2, Cacna1c, Cacna1d, Cacna1f, Cacna1s, Cacna2d1, Cacna2d2, Cacna2d3, Cacna2d4, Cacnb1, Cacnb2, Cacnb3, Cacnb4, Cacng1, Cacng2, Cacng3, Cacng4, Cacng5, Cacng6, Cacng7, Cacng8,
Dag1, Des, Emd, Igf1, Il6, Itga1, Itga10, Itga11, Itga2, Itga2b, Itga4, Itga5, Itga6, Itga7, Itga9, Itgb3, Itgb4, Itgb5, Itgb6, Itgb7, Itgb8, Lama2, Lmna, Mybpc3, Myh6,
Myh7, Myl2, Myl3, Prkaa1, Prkaa2, Prkab1, Prkab2, Prkag1, Prkag2, Prkag3, Ryr2, Sgca, Sgcb, Sgcd, Sgcg, Slc8a1, Tgfb1, Tgfb2, Tgfb3, Tnf, Tnnc1, Tnni3, Tnnt2, Tpm1, Tpm2,
Tpm3, Tpm4, Ttn
